regulation of mhc class i biosynthetic process
Homo sapiens, Harmonizome dataset GO Biological Process Annotations

Any process that modulates the frequency, rate or extent of the chemical reactions and pathways resulting in the formation of MHC class I. (Gene Ontology, GO_0045343)

Link: http://amigo.geneontology.org/amigo/term/GO:0045343
Set type: biological process
Association: gene-biological process associations from curated gene annotations
Measurement: association by literature curation

Genes (20):
- IFNA5 (interferon alpha 5)
- IFNA10 (interferon alpha 10)
- HSPH1 (heat shock protein family H (Hsp110) member 1)
- IFNK (interferon kappa)
- IFNW1 (interferon omega 1)
- IFNA4 (interferon alpha 4)
- CIITA (class II major histocompatibility complex transactivator)
- NLRC5 (NLR family CARD domain containing 5)
- IFNA14 (interferon alpha 14)
- IFNE (interferon epsilon)
- IFNA16 (interferon alpha 16)
- IFNA8 (interferon alpha 8)
- NLRP12 (NLR family pyrin domain containing 12)
- IFNA17 (interferon alpha 17)
- IFNL1 (interferon lambda 1)
- IFNA7 (interferon alpha 7)
- IFNB1 (interferon beta 1)
- IFNA6 (interferon alpha 6)
- PML (PML nuclear body scaffold)
- IFNA21 (interferon alpha 21)
